# lipoprotein particle binding (GO:0071813)

Organism: Mus musculus
Source: miEAA, GO Annotations indirect mature

microRNAs (25):
mmu-miR-34a-5p, mmu-miR-302d-3p, mmu-miR-136-5p, mmu-miR-7b-5p, mmu-miR-302a-3p, mmu-miR-9-5p, mmu-miR-467b-5p, mmu-miR-3110-5p, mmu-miR-29a-3p, mmu-miR-1938, mmu-miR-132-3p, mmu-miR-5125, mmu-miR-1894-5p, mmu-miR-294-3p, mmu-miR-1896, mmu-miR-546, mmu-miR-207, mmu-miR-129-5p, mmu-miR-295-3p, mmu-miR-201-5p, mmu-miR-291a-3p, mmu-miR-105, mmu-miR-302b-3p, mmu-miR-343, mmu-miR-712-5p
